Organism: Homo sapiens
Source: Harmonizome dataset HPO Gene-Disease Associations
Set type: phenotype
Association: gene-phenotype associations by mapping disease genes to disease phenotypes
Measurement: association by data aggregation

Genes (131):
- ACAD9 (acyl-CoA dehydrogenase family member 9)
- ACVRL1 (activin A receptor like type 1)
- AGPAT2 (1-acylglycerol-3-phosphate O-acyltransferase 2)
- AKR1D1 (aldo-keto reductase family 1 member D1)
- ALG1 (ALG1 chitobiosyldiphosphodolichol beta-mannosyltransferase)
- ALG6 (ALG6 alpha-1,3-glucosyltransferase)
- ALG8 (ALG8 alpha-1,3-glucosyltransferase)
- ALG9 (ALG9 alpha-1,2-mannosyltransferase)
- ALMS1 (ALMS1 centrosome and basal body associated protein)
- AMACR (alpha-methylacyl-CoA racemase)
- ARL6 (ARF like GTPase 6)
- ATP7B (ATPase copper transporting beta)
- BBIP1 (BBSome interacting protein 1)
- BBS1 (Bardet-Biedl syndrome 1)
- BBS10 (Bardet-Biedl syndrome 10)
- BBS12 (Bardet-Biedl syndrome 12)
- BBS2 (Bardet-Biedl syndrome 2)
- BBS4 (Bardet-Biedl syndrome 4)
- BBS5 (Bardet-Biedl syndrome 5)
- BBS7 (Bardet-Biedl syndrome 7)
- BBS9 (Bardet-Biedl syndrome 9)
- BRAF (B-Raf proto-oncogene, serine/threonine kinase)
- BSCL2 (BSCL2 lipid droplet biogenesis associated, seipin)
- CAV1 (caveolin 1)
- CC2D2A (coiled-coil and C2 domain containing 2A)
- CEP164 (centrosomal protein 164)
- CEP290 (centrosomal protein 290)
- COG4 (component of oligomeric golgi complex 4)
- COQ2 (coenzyme Q2, polyprenyltransferase)
- CPT1A (carnitine palmitoyltransferase 1A)
- CPT2 (carnitine palmitoyltransferase 2)
- CTC1 (CST telomere replication complex component 1)
- CYC1 (cytochrome c1)
- CYP19A1 (cytochrome P450 family 19 subfamily A member 1)
- CYP7B1 (cytochrome P450 family 7 subfamily B member 1)
- DGUOK (deoxyguanosine kinase)
- DKC1 (dyskerin pseudouridine synthase 1)
- DLD (dihydrolipoamide dehydrogenase)
- EIF2AK3 (eukaryotic translation initiation factor 2 alpha kinase 3)
- ENG (endoglin)
- EPM2A (EPM2A glucan phosphatase, laforin)
- F5 (coagulation factor V)
- FAH (fumarylacetoacetate hydrolase)
- FECH (ferrochelatase)
- FH (fumarate hydratase)
- FOS (Fos proto-oncogene, AP-1 transcription factor subunit)
- FOXRED1 (FAD dependent oxidoreductase domain containing 1)
- GALT (galactose-1-phosphate uridylyltransferase)
- GBA1 (glucosylceramidase beta 1)
- GBE1 (1,4-alpha-glucan branching enzyme 1)
- GDF2 (growth differentiation factor 2)
- GFM1 (G elongation factor mitochondrial 1)
- HADH (hydroxyacyl-CoA dehydrogenase)
- HLA-B (major histocompatibility complex, class I, B)
- HSD3B7 (hydroxy-delta-5-steroid dehydrogenase, 3 beta- and steroid delta-isomerase 7)
- IFT122 (intraflagellar transport 122)
- IFT172 (intraflagellar transport 172)
- IFT27 (intraflagellar transport 27)
- IL21R (interleukin 21 receptor)
- INPP5E (inositol polyphosphate-5-phosphatase E)
- JAK2 (Janus kinase 2)
- LIPA (lipase A, lysosomal acid type)
- LZTFL1 (leucine zipper transcription factor like 1)
- MEFV (MEFV innate immunity regulator, pyrin)
- MKKS (MKKS centrosomal shuttling protein)
- MKS1 (MKS transition zone complex subunit 1)
- MOGS (mannosyl-oligosaccharide glucosidase)
- MPI (mannose phosphate isomerase)
- MPV17 (mitochondrial inner membrane protein MPV17)
- NDUFA1 (NADH:ubiquinone oxidoreductase subunit A1)
- NDUFA11 (NADH:ubiquinone oxidoreductase subunit A11)
- NDUFAF1 (NADH:ubiquinone oxidoreductase complex assembly factor 1)
- NDUFAF2 (NADH:ubiquinone oxidoreductase complex assembly factor 2)
- NDUFAF3 (NADH:ubiquinone oxidoreductase complex assembly factor 3)
- NDUFAF4 (NADH:ubiquinone oxidoreductase complex assembly factor 4)
- NDUFAF5 (NADH:ubiquinone oxidoreductase complex assembly factor 5)
- NDUFB3 (NADH:ubiquinone oxidoreductase subunit B3)
- NDUFB9 (NADH:ubiquinone oxidoreductase subunit B9)
- NDUFS1 (NADH:ubiquinone oxidoreductase core subunit S1)
- NDUFS2 (NADH:ubiquinone oxidoreductase core subunit S2)
- NDUFS3 (NADH:ubiquinone oxidoreductase core subunit S3)
- NDUFS4 (NADH:ubiquinone oxidoreductase subunit S4)
- NDUFS6 (NADH:ubiquinone oxidoreductase subunit S6)
- NDUFV1 (NADH:ubiquinone oxidoreductase core subunit V1)
- NDUFV2 (NADH:ubiquinone oxidoreductase core subunit V2)
- NHLRC1 (NHL repeat containing E3 ubiquitin protein ligase 1)
- NHP2 (NHP2 ribonucleoprotein)
- NOP10 (NOP10 ribonucleoprotein)
- NPC1 (NPC intracellular cholesterol transporter 1)
- NPHP1 (nephrocystin 1)
- NUBPL (NUBP iron-sulfur cluster assembly factor, mitochondrial)
- OTC (ornithine transcarbamylase)
- PCK1 (phosphoenolpyruvate carboxykinase 1)
- PCK2 (phosphoenolpyruvate carboxykinase 2, mitochondrial)
- PEX1 (peroxisomal biogenesis factor 1)
- PEX10 (peroxisomal biogenesis factor 10)
- PEX11B (peroxisomal biogenesis factor 11 beta)
- PEX12 (peroxisomal biogenesis factor 12)
- PEX13 (peroxisomal biogenesis factor 13)
- PEX14 (peroxisomal biogenesis factor 14)
- PEX16 (peroxisomal biogenesis factor 16)
- PEX19 (peroxisomal biogenesis factor 19)
- PEX2 (peroxisomal biogenesis factor 2)
- PEX26 (peroxisomal biogenesis factor 26)
- PEX3 (peroxisomal biogenesis factor 3)
- PEX5 (peroxisomal biogenesis factor 5)
- PEX6 (peroxisomal biogenesis factor 6)
- POLG (DNA polymerase gamma, catalytic subunit)
- PORCN (porcupine O-acyltransferase)
- PTPN22 (protein tyrosine phosphatase non-receptor type 22)
- RPGRIP1L (RPGRIP1 like)
- RTEL1 (regulator of telomere elongation helicase 1)
- SC5D (sterol-C5-desaturase)
- SDCCAG8 (SHH signaling and ciliogenesis regulator SDCCAG8)
- SERPINA1 (serpin family A member 1)
- SH2D1A (SH2 domain containing 1A)
- SKIC3 (SKI3 subunit of superkiller complex)
- SMAD4 (SMAD family member 4)
- TERC (telomerase RNA component)
- TERT (telomerase reverse transcriptase)
- TINF2 (TERF1 interacting nuclear factor 2)
- TJP2 (tight junction protein 2)
- TMEM67 (transmembrane protein 67)
- TRIM32 (tripartite motif containing 32)
- TRMU (tRNA mitochondrial 2-thiouridylase)
- TTC8 (tetratricopeptide repeat domain 8)
- UBR1 (ubiquitin protein ligase E3 component n-recognin 1)
- USB1 (U6 snRNA biogenesis phosphodiesterase 1)
- VPS13A (vacuolar protein sorting 13 homolog A)
- WDPCP (WD repeat containing planar cell polarity effector)
- WRAP53 (WD repeat containing antisense to TP53)

Gene set: hepatic failure
Link: http://compbio.charite.de/hpoweb/showterm?id=HP:0001399
